developmental pigmentation
Bos taurus, Gene Ontology annotations

The developmental process that results in the deposition of coloring matter in an organism, tissue or cell.

Identifier: GO:0048066
Parent terms: is a pigmentation
Child terms with annotated genes: eye pigmentation (5); pigment cell differentiation (13)
Aspect: biological process
Evidence codes: IBA biological aspect of ancestor; IEA electronic annotation

Genes annotated directly (3):
- EDNRB (endothelin receptor type B): involved in, IBA
- DCT (dopachrome tautomerase): involved in, IBA
- EDNRA (endothelin receptor type A): involved in, IBA

Genes annotated directly: involved in, IEA (4):
BLOC1S6, MITF, TYR, VPS33A

Further genes annotated to more specific terms (12):
- ADAMTS20 (ADAM metallopeptidase with thrombospondin type 1 motif 20)
- ANKRD27 (ankyrin repeat domain 27)
- AP1G1 (adaptor related protein complex 1 subunit gamma 1)
- BLOC1S3 (biogenesis of lysosomal organelles complex 1 subunit 3)
- CD63 (CD63 molecule)
- CITED1 (Cbp/p300 interacting transactivator with Glu/Asp rich carboxy-terminal domain 1)
- KIT (KIT proto-oncogene, receptor tyrosine kinase)
- MEF2C (myocyte enhancer factor 2C)
- OR51E2 (olfactory receptor family 51 subfamily E member 2)
- RAB32 (RAB32, member RAS oncogene family)
- RAB38 (RAB38, member RAS oncogene family)
- TYRP1 (tyrosinase related protein 1)
